# UDP-N-acetylglucosamine transmembrane transport

Organism: Xenopus laevis
Source: Gene Ontology annotations
Aspect: biological process
Evidence codes: ISS sequence or structural similarity

The process in which UDP-N-acetylglucosamine is transported across a membrane.

Genes annotated directly (1):
- slc35d4.L (solute carrier family 35 member D4 L homeolog): acts upstream of or within, ISS

Identifier: GO:1990569
Parent terms: is a pyrimidine nucleotide-sugar transmembrane transport
